# pergolide

Organism: Homo sapiens
Source: DSigDB
Evidence: approved drug, ChEMBL activity

Targets (2):
- CYP3A4 (cytochrome P450 family 3 subfamily A member 4): Potency 12589.3 nM
- DRD1 (dopamine receptor D1): Potency 562.3 nM; Potency 18.4 nM
